# thyroid dyshormonogenesis 4

Organism: Rattus norvegicus
Source: Alliance of Genome Resources disease annotations
Evidence codes: IEA electronic annotation

A familial thyroid dyshormonogenesis that has material basis in homozygous or compound heterozygous mutation in IYD on chromosome 6q25.1.

Associated genes (1):
- Iyd (iodotyrosine deiodinase): implicated via orthology, IEA based on IYD (Hsa)

Identifier: DOID:0112188
Synonyms: congenital hypothyroidism due to dyshormonogenesis 4; deiodinase deficiency; genetic defect in thyroid hormonogenesis 4; iodotyrosine dehalogenase deficiency; IODOTYROSINE DEIODINATION DEFECT; IYD-related condition
Parent terms: is a autosomal recessive disease; is a familial thyroid dyshormonogenesis
